Phenotype: Pulmonary situs ambiguus
Species: Homo sapiens
Database: Human Phenotype Ontology gene annotations
Description: An abnormality of the pulmonary situs, i.e., of the sidedness of the morphological right and left lungs, in which the morphology of both left and right lungs is the same.
Identifier: HP:0011617
Parent terms: is a Abnormal pulmonary situs morphology

Genes with this phenotype in their diseases (53):
- GAS2L2 (growth arrest specific 2 like 2): Primary ciliary dyskinesia (ORPHA:244, occasional)
- BRWD1 (bromodomain and WD repeat domain containing 1): Primary ciliary dyskinesia (ORPHA:244, occasional)
- DNAAF4 (dynein axonemal assembly factor 4): Primary ciliary dyskinesia (ORPHA:244, occasional)
- DRC2 (dynein regulatory complex subunit 2): Primary ciliary dyskinesia (ORPHA:244, occasional)
- LRRC56 (leucine rich repeat containing 56): Primary ciliary dyskinesia (ORPHA:244, occasional)
- CFAP221 (cilia and flagella associated protein 221): Primary ciliary dyskinesia (ORPHA:244, occasional)
- DNAL1 (dynein axonemal light chain 1): Primary ciliary dyskinesia (ORPHA:244, occasional)
- CFAP74 (cilia and flagella associated protein 74): Primary ciliary dyskinesia (ORPHA:244, occasional)
- DNAAF5 (dynein axonemal assembly factor 5): Primary ciliary dyskinesia (ORPHA:244, occasional)
- DNAI1 (dynein axonemal intermediate chain 1): Primary ciliary dyskinesia (ORPHA:244, occasional)
- DNAH11 (dynein axonemal heavy chain 11): Primary ciliary dyskinesia (ORPHA:244, occasional)
- RSPH9 (radial spoke head component 9): Primary ciliary dyskinesia (ORPHA:244, occasional)
- ODAD3 (outer dynein arm docking complex subunit 3): Primary ciliary dyskinesia (ORPHA:244, occasional)
- CCDC39 (coiled-coil domain 39 molecular ruler complex subunit): Primary ciliary dyskinesia (ORPHA:244, occasional)
- STK36 (serine/threonine kinase 36): Primary ciliary dyskinesia (ORPHA:244, occasional)
- RSPH3 (radial spoke head 3): Primary ciliary dyskinesia (ORPHA:244, occasional)
- DNAH1 (dynein axonemal heavy chain 1): Primary ciliary dyskinesia (ORPHA:244, occasional)
- DNAAF6 (dynein axonemal assembly factor 6): Primary ciliary dyskinesia (ORPHA:244, occasional)
- RSPH4A (radial spoke head component 4A): Primary ciliary dyskinesia (ORPHA:244, occasional)
- CFAP298 (cilia and flagella associated protein 298): Primary ciliary dyskinesia (ORPHA:244, occasional)
- DNAAF1 (dynein axonemal assembly factor 1): Primary ciliary dyskinesia (ORPHA:244, occasional)
- DNAAF2 (dynein axonemal assembly factor 2): Primary ciliary dyskinesia (ORPHA:244, occasional)
- DNAAF11 (dynein axonemal assembly factor 11): Primary ciliary dyskinesia (ORPHA:244, occasional)
- MCIDAS (multiciliate differentiation and DNA synthesis associated cell cycle protein): Primary ciliary dyskinesia (ORPHA:244, occasional)
- DRC1 (dynein regulatory complex subunit 1): Primary ciliary dyskinesia (ORPHA:244, occasional)
- CCNO (cyclin O): Primary ciliary dyskinesia (ORPHA:244, occasional)
- ODAD2 (outer dynein arm docking complex subunit 2): Primary ciliary dyskinesia (ORPHA:244, occasional)
- SPEF2 (sperm flagellar and cilia associated 2): Primary ciliary dyskinesia (ORPHA:244, occasional)
- ODAD4 (outer dynein arm docking complex subunit 4): Primary ciliary dyskinesia (ORPHA:244, occasional)
- DAW1 (dynein assembly factor with WD repeats 1): Primary ciliary dyskinesia (ORPHA:244, occasional)
- FOXJ1 (forkhead box J1): Primary ciliary dyskinesia (ORPHA:244, occasional)
- RPGR (retinitis pigmentosa GTPase regulator): Primary ciliary dyskinesia (ORPHA:244, occasional)
- ZMYND10 (zinc finger MYND-type containing 10): Primary ciliary dyskinesia (ORPHA:244, occasional)
- DNAH5 (dynein axonemal heavy chain 5): Primary ciliary dyskinesia (ORPHA:244, occasional)
- OFD1 (OFD1 centriole and centriolar satellite protein): Primary ciliary dyskinesia (ORPHA:244, occasional)
- DNAAF3 (dynein axonemal assembly factor 3): Primary ciliary dyskinesia (ORPHA:244, occasional)
- DNAH7 (dynein axonemal heavy chain 7): Primary ciliary dyskinesia (ORPHA:244, occasional)
- CLXN (calaxin): Primary ciliary dyskinesia (ORPHA:244, occasional)
- DNAAF19 (dynein axonemal assembly factor 19): Primary ciliary dyskinesia (ORPHA:244, occasional)
- CCDC40 (coiled-coil domain 40 molecular ruler complex subunit): Primary ciliary dyskinesia (ORPHA:244, occasional)
- DNAI2 (dynein axonemal intermediate chain 2): Primary ciliary dyskinesia (ORPHA:244, occasional)
- RSPH1 (radial spoke head component 1): Primary ciliary dyskinesia (ORPHA:244, occasional)
- NEK10 (NIMA related kinase 10): Primary ciliary dyskinesia (ORPHA:244, occasional)
- DNAJB13 (DnaJ heat shock protein family (Hsp40) member B13): Primary ciliary dyskinesia (ORPHA:244, occasional)
- SPAG1 (sperm associated antigen 1): Primary ciliary dyskinesia (ORPHA:244, occasional)
- TTC12 (tetratricopeptide repeat domain 12): Primary ciliary dyskinesia (ORPHA:244, occasional)
- NME5 (NME/NM23 family member 5): Primary ciliary dyskinesia (ORPHA:244, occasional)
- CFAP300 (cilia and flagella associated protein 300): Primary ciliary dyskinesia (ORPHA:244, occasional)
- NME8 (NME/NM23 family member 8): Primary ciliary dyskinesia (ORPHA:244, occasional)
- ODAD1 (outer dynein arm docking complex subunit 1): Primary ciliary dyskinesia (ORPHA:244, occasional)
- HYDIN (HYDIN axonemal central pair apparatus protein): Primary ciliary dyskinesia (ORPHA:244, occasional)
- DRC4 (dynein regulatory complex subunit 4): Primary ciliary dyskinesia (ORPHA:244, occasional)
- DNAH9 (dynein axonemal heavy chain 9): Primary ciliary dyskinesia (ORPHA:244, occasional)
